anterior cell migration defective
Caenorhabditis elegans, WormBase phenotype annotations

The orderly movement of cells along the anterior axis of the animal is abolished, misdirected or incomplete compared to control.

Identifier: WBPhenotype:0001230
Parent terms: is a cell migration variant
Child terms with annotated genes: SM migration variant (4)

Genes whose perturbation gives this phenotype (5):
- ani-1 (Anillin-like protein 1): (RNAi) WBPaper00060787
- pha-4 (Defective pharyngeal development protein 4): (RNAi) WBPaper00060787
- rax-2: (allele) WBPaper00027335
- rax-3: (allele) WBPaper00027335
- zen-4 (Kinesin-like protein): (RNAi) WBPaper00060787

Further genes annotated to more specific terms (4):
- ceh-20 (Homeobox protein ceh-20)
- egl-15 (Myoblast growth factor receptor egl-15;receptor protein-tyrosine kinase)
- egl-17 (uncharacterized protein)
- mab-5 (Homeobox protein mab-5)
